Gene list: PMC2677387__F1
Species: Homo sapiens
Database: Harmonizome dataset PFOCR Pathway Figure Associations 2024
Description: mTORC1 activation by nutrients and growth factors (Pathway Figure Optical Character Recognition, )
Study: PMC2677387
Link: https://pfocr.wikipathways.org/figures/PMC2677387__F1.html
Set type: pathway
Association: protein-pathway associations extracted from figures in published literature
Measurement: association by literature curation

Genes (7):
MLST8, MTOR, PTEN, RHEB, RICTOR, TSC1, TSC2
